GO term: oxidoreductase activity, acting on the CH-NH2 group of donors, oxygen as acceptor
Species: Danio rerio
Database: Gene Ontology annotations
Description: Catalysis of an oxidation-reduction (redox) reaction in which a CH-NH2 group acts as a hydrogen or electron donor and reduces an oxygen molecule.
Identifier: GO:0016641
Parent terms: is a oxidoreductase activity, acting on the CH-NH2 group of donors
Child terms with annotated genes: protein-lysine 6-oxidase activity (7); pyridoxamine phosphate oxidase activity (1); monoamine oxidase activity (6)
Aspect: molecular function
Evidence codes: IEA electronic annotation

Genes annotated directly: enables, IEA (7):
loxl2a, loxl2b, loxl3a, loxl3b, loxl4, loxl5a, loxl5b

Further genes annotated to more specific terms (7):
- ddo (D-aspartate oxidase)
- paox1 (polyamine oxidase (exo-N4-amino) 1)
- il4i1 (interleukin 4 induced 1)
- maoa (monoamine oxidase a)
- si:ch211-127i16.2 (si:ch211-127i16.2)
- pnpo (pyridoxamine 5'-phosphate oxidase)
- aoc2 (amine oxidase copper containing 2)
